Disease: HELIX syndrome
Species: Homo sapiens
Database: Rat Genome Database disease ontology annotations
Description: A syndrome characterized by hypohidrosis, electrolyte imbalance, lacrimal gland dysfunction, ichthyosis, and xerostomia that has material basis in homozygous mutation in the CLDN10 gene on chromosome 13q32.
Identifier: DOID:0070746
Synonyms: HELIX; hypohidrosis, electrolyte imbalance, lacrimal gland dysfunction, ichthyosis, and xerostomia
Parent terms: is a autosomal recessive disease; is a trichothiodystrophy; is a syndrome; is a Water-Electrolyte Imbalance; is a Hyperhidrosis; is a Xerostomia
Evidence codes: IAGP association of genotype and phenotype

Genes annotated directly (1):
- CLDN10 (claudin 10): IAGP from ClinVar; IAGP from OMIM; IAGP from ClinVar PMID:25741868
